# RTN2

Organism: Homo sapiens
Source: Enrichr library BioPlex 2017
Set type: proteins that physically interact with the named protein or belong to its complex
Resource: http://bioplex.hms.harvard.edu/

Genes (16):
LPAR1, ICAM2, SYPL2, MCRS1, TNKS, RTN4, VTN, TMEM128, RTN1, ATP1B4, FPR2, JPH1, GYPB, ATP1B3, PLP1, IPPK
